# regulation of establishment or maintenance of cell polarity

Organism: Aspergillus nidulans FGSC A4
Source: Gene Ontology annotations
Aspect: biological process
Evidence codes: IEA electronic annotation

Any process that modulates the frequency, rate or extent of the specification, formation or maintenance of anisotropic intracellular organization or cell growth patterns.

Genes annotated directly (1):
- ANIA_07030 (phosphatidylinositol-3-phosphate-binding protein BEM1): involved in, IEA

Further genes annotated to more specific terms (1):
- ANIA_04685 (putative RAS small monomeric GTPase (Rsr1))

Identifier: GO:0032878
Parent terms: is a regulation of cellular process
Regulates: regulates establishment or maintenance of cell polarity
Child terms with annotated genes: regulation of establishment of cell polarity (1)
